Gene set: blood
Species: Homo sapiens
Database: Harmonizome dataset TISSUES Experimental Tissue Protein Expression Evidence Scores
Description: 1: The fluid that circulates in the heart, arteries, capillaries, and veins of a vertebrate animal carrying nourishment and oxygen to and bringing away waste products from all parts of the body. 2: A comparable fluid of an invertebrate. (BRENDA Tissue and Enzyme Source Ontology, BTO_0000089)
Set type: tissue
Association: protein-tissue associations by integrating evidence from experimental studies
Measurement: association by data aggregation

Genes (1099):
CIBAR1, DDI1, GTF2H4, NRIP1, FLNA, ATOSA, SPTBN4, TRGC2, SPTB, VCL, NCF1, CELF6, COQ10A, ENPP1, KCNG3, AHNAK2, ENO1, GHITM, XRCC6, FTL, SERPINB2, HLA-B, HLA-A, SPTA1, LGMN,
TUBA1B, EEF1A1, RFPL4A, HSPD1, CTSB, CTSS, RPL7A, VWF, DEFA1, ITGB2, HLA-DQA1, FOS, RPS27, RPS20, TMBIM6, TMSB4X, PGK1, HNRNPK, H4C3, EEF1G, RPL9, RPL4, RPL3, RPL7, BPI,
HSPA1A, CXCR2, CXCR1, VNN2, RACK1, FTH1, PSMD8, TUBB, B2M, TXNIP, H3-3B, ATP5F1A, SPTBN2, H2AZ1, PRPF8, WDFY3, DDX5, HLA-C, ACTB, MMP9, WARS1, UBB, UBC, DAZAP2, LCP1,
PKM, NONO, BNIP3L, TKT, GPNMB, HMGB1, EIF3L, GDAP1L1, PRDX2, FCGR3B, RPL37, MYL6, GRN, CAP1, MPO, HBB, RPS3A, CD69, CD74, GAPDH, KIF20B, RPL38, ATF4, GPI, RPL23A,
CA2, CXCL8, SDCBP, CA1, CORO1A, LITAF, PGAM1, CNN2, RPL13A, RPLP0, NHERF4, P4HA1, NCF2, FUCA1, ACTG1, ADGRE5, NPM1, RPL41, ALB, LDHA, ARHGDIB, HBA2, FPR2, LIPA, NAMPT,
GNAI2, RPS10, RPS18, PTPRC, VIM, HSP90AB1, RPL15, RPL10, SAT1, PABPC1, SMC3, LTF, SELL, HSP90AA1, HSPA8, RPS4X, SLC25A5, RPS6, RPS3, RPS2, RPSA, SLC2A3, TPT1, APLP2, RPL10A,
VMP1, CALM2, EVI2B, MCL1, PPT1, XRCC5, SPATA17, SERF2, KLHL17, YBX1, YBX3, NCOA4, EEPD1, UBA52, HNRNPA1, TPI1, CTSC, TAGAP, GLUL, LYZ, NACA, SIGLEC14, CCL4L2, YWHAQ, RPSA2,
PPIA, FGR, FGA, FGB, FDFT1, WBP2, RPL37A, CHI3L1, MYADM, SOD2, HCLS1, DIAPH1, HNRNPU, HNRNPC, HNRNPF, SLC11A1, EWSR1, RPL8, RPL6, RPL5, IGHG1, MTHFD2, SYNE1, PI4KAP2, PSAP,
CLIC1, SRRM2, ARHGAP25, H3-3A, RAP1B, MACROH2A1, UBE2D3, MBOAT7, ALAS2, ATP5F1B, NHERF1, FCN1, PEDS1, HCAR2, MYL12A, NAP1L1, AMFR, CSF3R, WDFY4, SKP1, ERP29, HLA-E, BOD1, ASAH1, EIF3C,
EIF3D, CD83, PTPN6, BTF3, PADI4, ANXA2, PFN1, RAB7A, SPIN4, EEF1B2, PRDX3, MMRN1, FCGR3A, RHOA, GRM5, RPL31, P4HB, NBEAL1, TPP1, YME1L1, DBNL, HSP90B1, GNAS, HBD, ACTR3,
S100A9, S100A8, EIF1, SHISA5, SLC3A2, EIF4G2, RPL34, RPL35, RPL32, TSC22D3, MYD88, RBMX, CCT3, CCT7, CCT5, HMGA1, EIF5B, MSN, NOL7, CDC42, RPLP1, CCL4, RIPOR2, GSTM3, MCM7,
CD164, ADA, ZNF207, QARS, IMPDH2, SEPTIN7, SELPLG, LILRA6, LDHB, CFL1, SRSF3, SRSF2, ATM, ARHGDIA, SPDYE3, CLTC, SNRPB, ATP6AP1, RPS13, RPS11, RPS17, RPS15, RPS14, RPS19, IFIT3,
EIF4A1, EIF4A2, TNFRSF1A, SMARCA5, FCGR2A, ARHGAP9, SLF2, WASHC1, SGK1, MIR1244-1, RPL14, RPL17, RPL11, RPL18, RPL19, SMCHD1, PGD, HNRNPA2B1, PCBP2, C1QL3, CCR7, ZYX, ARPC2, ARPC5, DDX17,
HSBP1, PIM2, CCND3, NDUFV1, CSK, HSPA9, SLC25A6, RPS7, RPS9, RPS8, RPL28, RPL27, RPL21, SRGN, STMN1, DUSP6, PEA15, MYH9, HBG2, EIF4B, ALDOA, ITGAM, CALM3, CALM1, RPL36AL,
ATP5F1C, BTG1, PSMB8, PSMB1, VPS13A, TAP1, PHAX, CNGB1, FKBP1C, RPL17P9, RPL18A, ILF2, G3BP1, ABI1, NUCKS1, CYFIP2, SERPINB1, ZNF410, GLIPR2, ACTN1, ACTN4, GDI2, SLA, SNRPD2, TPD52L2,
SLC25A39, TUBA1A, STOM, RTF2, MNDA, CALR, CYTH4, INTS11, RGS2, IFI30, HMBS, TRBC1, TRBC2, STIP1, IDI1, TYMP, CTSA, UBA1, ACOT13, NR6A1, SUPT5H, TSPYL2, DEFA3, CNBP, CCL4L1,
BASP1, YWHAH, YWHAB, YWHAE, PPIF, RBM25, RRM2, RRM1, DCTN1, RAN, FGG, DAAM1, HK1, RSF1, ZNF33A, GLO1, KIF16B, CAPZA1, IL1B, EFHD2, LTA4H, MS4A1, SERPINA3, FOXRED1, HCK,
CCDC181, RPS26, RPS24, RPS25, RPS23, RPS21, RPS28, RPS29, TMBIM1, WDR1, SNX32, OS9, ARG1, CD52, CD53, CD55, SRP54, SH3BGRL, SERINC1, ABTB1, OAZ1, EEF1D, ZSCAN12, WDR44, ITM2B,
KLF6, KLF2, KLF1, LCN2, NOP53, ICAM3, CXCR4, MAT2A, AQP9, TP53BP1, S100A11, S100A10, S100A12, GRK6, SERPINB11, SYNE3, MYBBP1A, PRKCSH, PLBD1, CSTA, CEBPB, TM7SF3, RSL1D1, UBE2L3, PNP,
YDJC, CSF2RB, CFAP36, ARHGAP22, H3-5, CSNK1A1, STAT6, CCM2, TMCC2, SPTBN1, GRK2, ALAS1, HP, ACADVL, CLEC7A, ATP5F1E, CASS4, CMTM6, MTOR, CYBB, ARHGAP45, KPNA2, PDCD4, PDCD11, ACLY,
ACTR10, PRPF6, CREM, TMSB10, TRIM28, TRIM29, LPXN, PSPC1, C5AR1, MAEA, AHCY, SCPEP1, MGAT1, SHMT2, IGSF11, TNFRSF10C, LCP2, RHAG, LAT2, PTBP1, TICAM2, ARL6IP1, SYTL4, ATP6V0D1, PTPN7,
UBR4, CCNI, CAPZB, HMGB2, EIF3I, EIF3K, EIF3E, RALA, ANXA1, ANXA6, PYGB, PYGL, BCAP31, TARDBP, TRAF3IP3, AHSP, AHSG, GNB2, HNRNPH1, DDAH2, GALNT9, SELENBP1, SNX17, GPD2, NRGN,
MSRB1, CLEC2D, TET2, PRDX1, CD36, PIEZO2, RHOG, SHKBP1, LXN, WAC, RBFOX2, TLN1, C1orf35, LCK, RNASE2, RNASE9, NUMA1, IDH3B, CNDP2, ANK1, COTL1, UGGT2, UGGT1, CFAP57, GABARAP,
NBEAL2, MPP1, EFS, GMPR2, ATP1A1, CREB1, TMC6, TMC1, RAC2, VCP, UTRN, MYO1F, MYO1D, PTGS2, ZFP36L1, IL2RG, DAAM2, HLA-DRB1, ATG16L2, UBE2O, WNT8B, S100A4, TCFL5, RUVBL2, ZNF343,
KIF23, KIF22, INSIG1, NAMPTP1, DPPA2, PFDN5, TAF1B, HMGN2, G6PD, SERPINF1, WSB1, SPP1, SPNS1, TPM3, PNRC1, GBA1, TMEM71, TACC2, ZNF559, RPL39, RPL30, PPWD1, NKG7, BSG, SARS1,
EIF6, RBM4, HEXA, TGFB1, GIMAP4, MYOM2, YWHAZ, CCT8, TNIP1, LBR, RPL27A, HLA-DPB1, SH3BGRL3, LILRB2, PRL, RPLP2, ARHGAP30, RNF41, HBA1, NUP210L, HADHA, LRRC57, PSMC2, CCL5, EPB42,
PTAFR, MCM5, SQSTM1, LASP1, DYNC1H1, MDH2, MDH1, SRP14, NCF4, UNC13D, RTN3, PCLAF, SON, EHD1, PDIA4, PDIA2, TSG101, TXNDC5, PPBP, PLIN2, SMAP2, CELF2, SNORA29, IDH2, RPS15A,
IFITM1, SQOR, SERP1, ARHGEF1, SUPT6H, FGD3, SLC6A8, FMNL1, NEXN, RNF213, SEPTIN9, SEPTIN6, YARS1, SARAF, PLEK, BCAR1, CD99, TGOLN2, CD4, BAZ1B, RNF10, LAPTM5, UQCRC2, PSMA6, CPPED1,
SRSF6, TMA7, TALDO1, DNAJC9, NUCLEOLIN, ATP5MG, RPL36A, PPP1R15B, EEF2, IFITM2, FAM170A, GNAI3, RPS16, IRF7, PARK7, AP2M1, CSDE1, ARF1, ARF4, CD44, CD46, SMARCA2, ANXA11, CYB561A3, APMAP,
TMSB4XP8, PTP4A2, POLR2A, ANKHD1, RPS26P6, SUMO2, ACP2, HLA-DRA, STXBP2, RPL13, NUP205, PLEKHA7, PPP2R1A, ADAR, SLAMF7, SLC9A4, CFAP45, FAU, PCBP1, TRIR, LSP1, TOM1, SLC12A1, GABARAPL2, PSME1,
TAGLN2, S100P, GSN, SORL1, SERBP1, PPM1G, CS, PPP1CA, SRP9, NUCB1, ARPC3, COPA, MYO18A, KIFAP3, LAMTOR1, PARVG, RPS27A, F5, ABR, ABHD14B, SERPINA1, FCMR, DOK3, HNRNPDL, RPN1,
GCA, SEPHS2, IFNGR1, RPS5, RPL24, RPL26, RPL23, RPL22, TPP2, HIP1R, CCNL1, SF3B1, SF3B2, ELOVL5, DUSP1, PDS5A, BZW1, CD300LF, CAPN1, TYROBP, C9orf78, SNU13, YPEL5, SND1, USP1,
GBP2, GBP5, APH1A, ATRN, SELENOK, EIF3A, IARS1, HNRNPM, GCC1, FBL, ITGAL, IGF2R, NPC2, PSMB2, SH3KBP1, VPS13C, ODC1, HLA-DMB, KRT37, COX5A, SLK, PPA1, HNRNPAB, UBA6, PLAC8,
FERMT3, PPIB, RPS4Y1, ITGB7, MKNK2, HLA-DQA2, PDAP1, HOPX, DOCK2, AP2B1, SOD1, ANP32B, DAB1, NOSIP, COX6A1, RNASET2, CCNDBP1, GNG5B, SSR4, GARS1, EEA1, URI1, ACO2, JAK1, EPRS1,
DHX15, ESYT2, RB1, KLRB1, GLRX5, GRTP1, PSMD2, CST7, PREX1, AP2A1, PRF1, ATP5PO, KRT18, ABHD17A, GNG5, CYBA, KARS1, CANX, USO1, PRAM1, ALOX5AP, ARHGEF2, NOP56, ALDH2, BRI3,
ARL6IP5, LONP1, HLA-DMA, UQCRH, EIF3CL, C22orf23, TOMM7, EIF3F, CHCHD2P9, INPP5D, ANXA5, RPL35A, RBX1, NPEPPS, HNRNPH2, UROD, ZFP36, COPB1, COPB2, NEFH, XPO1, XPO7, AMPD3, CD3D, NFE2,
CEBPD, TPR, IGHA1, TXNDC17, MYO9B, NDUFB4, MAP2K3, ATP5MC3, ABHD17AP1, LGALS3, LGALS1, RASSF5, HLA-DRB4, U2SURP, RECQL, NKTR, TFRC, CX3CR1, NDUFV2, DTNB, HMGN1, EFTUD2, APOBR, IGHM, VARS1,
SDF4, HERPUD1, CSE1L, CAT, VAMP8, TGFBI, FBXO7, GYPC, CCT2, CCT4, ATP1B3, SEC61B, MACF1, KTN1, PHB2, NME2, KRT26, KRT24, SLC25A3, IER2, PDIA3, FGL2, PGAM4, UQCRFS1, SNRPEP2,
JUNB, JUND, CD14, DDB1, GNLY, HTT, USP24, FNBP1, TMEM14B, TARP, SRSF1, UCP2, AHNAK, SNRPG, MTHFD1, COX7B, POMP, COX6B1, IRF8, SNX22, CCNG1, CD48, CLGN, CUL3, GGACT,
MORF4L2, GZMA, GZMB, MIF, TSPO, RUNX3, OAT, NDUFAB1, ATP5PB, PSME2, ID2, NFKBIA, ITPR2, ITPR1, IL7R, COX8A, UBE2E1, IQGAP1, TUBA4A, CST3, CYCS, GPX1, NOB1, HSPA5, USP48,
UFL1, SPCS1, SATB1, NUP93, SFPQ, SUPT16H, GCN1, LRPPRC, RNF17, USP7, DOCK6, CNOT1, DHX9, MYCBP2, GLG1, IARS2, DDIT4, LMNB2, LMNB1, IPO5, SF3B3, CKAP5, RAD50, CKS2, DOCK10,
NUP210, CEP250, EXOC5, MYO1G, AKAP13, SART3, DUSP2, WASHC5, DNAJC13, CAMSAP1, SSB, SYNE2, BOD1L1, ZFC3H1, RBM38, IL2RB, SART1, KRT28, KRT27, KRT25, IQGAP3, CFH, DOCK11, NES, ZRANB2,
A2M, HNRNPUL2, CD247, ANKRD20A3P, ANKRD20A1, CLTCL1, FAM117A, NAB1, REXO2, SLC9A1, AHCTF1, CAND1, HAGH, MGST3, EHD3, SPTAN1, BLVRB, HEBP1, PHLDB2, IQGAP2, POU2AF1, HIP1, RPIA, BMP6, CCDC88A,
SLC9A2, TTC7B, SLFN5, SPON2, LILRA4, PDXP, STAG1, DAB2IP, ADGRG1, KLRF1, RASAL2, PNPLA8, SH3BP1, SYNGAP1, TSPAN13, ITM2C, TFDP1, FECH, UGCG, SLC4A1, TRAK2, MXI1, HEMGN, SNCA
